# type I transforming growth factor beta receptor binding

Organism: Rattus norvegicus
Source: Gene Ontology annotations
Aspect: molecular function
Evidence codes: IBA biological aspect of ancestor; IDA direct assay; IEA electronic annotation; ISO sequence orthology; ISS sequence or structural similarity

Binding to a type I transforming growth factor beta receptor.

Genes annotated directly (4):
- Tgfb1 (transforming growth factor, beta 1): enables, ISS; IEA; ISO
- Tgfb3 (transforming growth factor, beta 3): enables, ISS; ISO
- Fkbp1a (FKBP prolyl isomerase 1A): enables, IDA PMID:7518616; ISO
- Tgfbr2 (transforming growth factor, beta receptor 2): enables, IBA; ISO

Genes annotated directly: enables, IEA; ISO (4):
- Smad6 (SMAD family member 6)
- Lrg1 (leucine-rich alpha-2-glycoprotein 1)
- Snx6 (sorting nexin 6)
- Fermt2 (FERM domain containing kindlin 2)

Genes annotated directly: enables, ISO (4):
Eng Smad7 Smad2 Snx25

Identifier: GO:0034713
Synonyms: TGF-beta type I binding; transforming growth factor beta receptor type I binding; type I TGF-beta binding
Parent terms: is a transforming growth factor beta receptor binding
